PMC4838338-supp Gkv1353 nar-01779-x-2015-File003.xlsx-45890-Beads Pull Down For MS-pr-Gene Symbol
Homo sapiens, Enrichr library Rummagene signatures

Study: PMC4838338
Set type: gene sets mined from supplementary tables of open-access papers
Resource: https://rummagene.com/

Labelled down (856):
AARS1, ABCD1, ACAA1, ACACA, ACACB, ACAD9, ACLY, ACR, ACSL3, ACTA2, ACTB, ACTN1, ACTN4, ACTR1A, ADRM1, AFG3L2, AGK, AHCY, AHNAK, AHSA1, AIFM1, AIMP1, AIMP2, AIP, AKAP1,
ALDH3A2, ALDOA, ALDOC, ALYREF, ANXA2, ANXA2P2, AP2A1, AP2B1, APMAP, APRT, ARCN1, ARF1, ARF4, ARF6, ARHGDIA, ARL1, ARL11, ASB6, ASNS, ASS1, ATAD3A, ATAD3B, ATAD3C, ATIC, ATL2,
ATL3, ATP1A1, ATP1B1, ATP1B3, ATP2A1, ATP2A2, ATP2B1, ATP5F1A, ATP5F1B, ATP5F1C, ATP5F1D, ATP5MF, ATP5MG, ATP5MGL, ATP5PB, ATP5PD, ATP5PO, AZGP1, BAG3, BAG6, BANF1, BAX, BCAP31, BCAS2, BCCIP,
BCL2, BDH1, BLMH, BPIFA1, BPNT2, BSG, C1QBP, CA12, CACYBP, CAD, CALR, CAND1, CANX, CAPRIN1, CAPZA1, CAPZB, CAT, CBR1, CCAR2, CCDC22, CCT2, CCT3, CCT4, CCT5, CCT6A,
CCT6B, CCT7, CCT8, CD276, CD2AP, CDC37, CDC42, CDK5RAP3, CDSN, CEP55, CEPT1, CERS2, CFL1, CHCHD3, CIT, CKAP4, CKMT1A, CKMT1B, CLDN3, CLIC1, CLPTM1L, CLTC, CLU, CMTM6, CNOT1,
CNOT2, CNOT7, COG1, COG5, COG7, COPA, COPB1, COPB2, COPE, COPG1, CORO1B, COX4I1, COX5A, COX5B, COX6C, COX7A2, COX7A2P2, CPNE2, CPT1A, CSDE1, CSE1L, CSNK2A1, CSNK2A3, CSNK2B, CSRP1,
CTNNA1, CTTN, CUX1, CYB5R1, CYB5R3, CYC1, DAP3, DARS1, DCPH1, DCTN2, DDB1, DDOST, DDX1, DDX17, DDX3X, DDX6, DECR1, DERL1, DHCR24, DHCR7, DHPS, DHX15, DHX36, DHX9, DIABLO,
DLAT, DLD, DLST, DNAJA1, DNAJA2, DNAJC13, DNAJC9, DPM1, DPM3, DRG1, DSTN, DYNC1H1, DYNC1I2, DYNC1LI1, DYNC1LI2, DYSF, ECH1, ECHS1, ECPAS, EDC4, EEF1A1, EEF1A1P5, EEF1A2, EEF1B2, EEF1D,
EEF1E1, EEF1G, EEF2, EFHD2, EFTUD2, EIF2AK2, EIF2B2, EIF2B5, EIF2S1, EIF3A, EIF3B, EIF3C, EIF3CL, EIF3F, EIF3G, EIF3I, EIF4A1, EIF4G1, EIF5A, EIF5AL1, EIF6, ELAVL1, ELOVL1, EMC2, EMC8,
EMD, ENO1, EPB41L5, EPCAM, EPPK1, EPRS1, ERGIC1, ERLIN1, ERLIN2, ERMP1, ERP29, ESYT1, ETFA, ETFB, EWSR1, EXD2, EXOC4, EXOSC10, EXOSC6, FAF2, FAM120A, FAM162A, FAM184B, FAM20B, FARSA,
FASN, FBP1, FBXO6, FEN1, FKBP4, FKBP8, FLNA, FLNB, FLOT1, FREM2, FUS, G3BP1, G6PD, GANAB, GAPDH, GAPDHS, GART, GATD3, GCN1, GDI2, GDPD3, GEMIN5, GET3, GET4, GGCT,
GLG1, GLT8D1, GMPS, GNAI1, GNAI2, GNB1, GOLIM4, GOLT1B, GOT1, GOT2, GPD2, GPHRA, GPHRB, GPI, GRWD1, H1-1, H1-2, H1-5, H2AC4, H2AC8, HACD2, HACD3, HADHA, HADHB, HAT1,
HBA1, HBA2, HEATR6, HM13, HMGB2, HMOX2, HNRNPA1, HNRNPA1L2, HNRNPA1L3, HNRNPA2B1, HNRNPAB, HNRNPD, HNRNPDL, HNRNPF, HNRNPH1, HNRNPK, HNRNPM, HNRNPR, HNRNPU, HPF1, HPRT1, HRAS, HSD17B4, HSP90AA1, HSP90AA4P,
HSP90AB1, HSP90AB3P, HSP90B1, HSP90B2P, HSPA1A, HSPA1L, HSPA2, HSPA4, HSPA5, HSPA8, HSPA9, HSPB1, HSPD1, HSPE1, HSPH1, HYOU1, IARS1, IDH2, ILF2, ILF3, IMMT, IMPDH2, IPO7, IPO9, IQGAP1,
IQGAP3, ISOC1, ITGAV, ITGB1, KARS1, KIF14, KIF20A, KIF23, KPNA2, KPNB1, KTN1, L2HGDH, LAMP1, LAMTOR1, LARP1, LARP4, LARP4B, LDHA, LMAN1, LMAN2, LMNA, LMNB1, LRPPRC, LRRC59, LUC7L2,
LYZ, M6PR, MAGT1, MAL2, MAN1A2, MAP4, MAT2A, MATR3, MAVS, MBOAT7, MCCC1, MCCC2, MCM6, MCM7, MCU, MDH1, MDH2, MECR, MGST2, MLEC, MMGT1, MOGS, MON2, MPDU1, MRPL1,
MRPL12, MRPL13, MRPL19, MRPL2, MRPL23, MRPL28, MRPL37, MRPL39, MRPL4, MRPL40, MRPL48, MRPL49, MRPL50, MRPL58, MRPS22, MRPS27, MT-ATP6, MT-CO2, MT-ND1, MT-ND5, MTCH2, MTDH, MTHFD1, MYH11, MYH9,
MYL6B, MYO1C, MYO5C, MYOF, NACA, NAP1L1, NASP, NCAPG, NCEH1, NCLN, NDUFA10, NDUFA12, NDUFA13, NDUFA5, NDUFA7, NDUFA9, NDUFB10, NDUFB11, NDUFB4, NDUFB9, NDUFS1, NDUFS3, NDUFS4, NDUFS8, NDUFV1,
NDUFV2, NHERF1, NME1, NNT, NOMO1, NOMO2, NOMO3, NPEPPS, NPM1, NSF, NUCLEOLIN, NUDC, NUP210, NUP62, OCIAD1, OGDH, OTOA, P4HB, PABPC1, PABPC3, PAICS, PALS1, PAM16, PARK7, PC,
PCBP1, PCBP2, PCCA, PCCB, PCK2, PCNA, PCYOX1, PDCD6IP, PDIA3, PDIA4, PDIA6, PEBP1, PFN1, PFN2, PGAM1, PGAM4, PGAM5, PGD, PGK1, PGM2, PGRMC2, PHB1, PHB2, PHGDH, PIK3CD,
PIP, PKM, POLR2C, POLR2E, POR, PPA2, PPIA, PPIB, PPM1G, PPP2R1A, PPP6R1, PRDX1, PRDX2, PRDX3, PRDX4, PRDX5, PRDX6, PRKCSH, PRKDC, PRKRA, PRMT1, PRPF19, PRPF31, PRPF8, PRSS1,
PRSS2, PRSS3, PRSS3P2, PRXL2A, PSMA1, PSMA2, PSMA3, PSMA5, PSMA6, PSMA8, PSMB1, PSMB3, PSMB4, PSMB5, PSMB6, PSMC1, PSMC2, PSMC3, PSMC4, PSMC5, PSMC6, PSMD1, PSMD11, PSMD12, PSMD14,
PSMD2, PSMD3, PSMD6, PSMD8, PSME3, PSPC1, PTAR1, PTBP1, PTPN1, PTPN2, PTPRF, PTRH2, PUF60, PURA, RAB10, RAB11A, RAB11B, RAB13, RAB14, RAB18, RAB1A, RAB1B, RAB1C, RAB21, RAB25,
RAB2A, RAB33B, RAB3B, RAB3D, RAB5A, RAB5B, RAB5C, RAB6A, RAB6C, RAB6D, RAB7A, RAB8A, RABL3, RACGAP1, RACK1, RAD50, RALA, RAN, RANBP1, RAP1A, RAP1B, RAP1BL, RAP2A, RAP2B, RAP2C,
RARS1, RBM17, RBM4, RBMX, RCN2, RDH11, RECQL5, RELCH, RFC1, RFC4, RHOA, RNH1, RPL10A, RPL11, RPL12, RPL13, RPL13A, RPL14, RPL15, RPL17, RPL18, RPL18A, RPL19, RPL21, RPL22,
RPL23, RPL23A, RPL24, RPL27, RPL27A, RPL28, RPL29, RPL3, RPL30, RPL31, RPL34, RPL35A, RPL4, RPL5, RPL6, RPL7, RPL7A, RPL8, RPL9, RPLP0, RPLP0P6, RPLP2, RPN1, RPN2, RPS10,
RPS11, RPS13, RPS14, RPS15A, RPS16, RPS17, RPS18, RPS19, RPS2, RPS20, RPS23, RPS24, RPS25, RPS26, RPS26P11, RPS27L, RPS3, RPS3A, RPS4X, RPS6, RPS6KA4, RPS7, RPS8, RPS9, RPSA,
RPSA2, RUVBL1, RUVBL2, S100A14, SAMM50, SCAMP1, SCAMP3, SCARB1, SCARB2, SCD, SCFD1, SDC4, SEC16A, SEC22B, SEC61A1, SERBP1, SERPINH1, SET, SETSIP, SF3A1, SF3B1, SF3B2, SF3B3, SF3B4, SFPQ,
SFXN1, SFXN3, SGPL1, SHCBP1, SKP1, SLC1A5, SLC25A1, SLC25A10, SLC25A13, SLC25A3, SLC25A4, SLC25A5, SLC27A3, SLC2A1, SLC38A1, SLC38A2, SLC3A2, SLC5A6, SLC75A1, SLC7A5, SMC2, SMC4, SND1, SNRNP200, SNRPD2,
SNRPE, SOD1, SPCS2, SPCS3, SPINT2, SPTAN1, SPTLC1, SPTLC2, SQLE, SRP54, SRPRB, SRRM2, SRSF3, SSB, SSBP1, SSR1, SSR3, SSR4, ST13, ST13P4, ST13P5, ST14, STAU1, STIP1, STK3,
STOM, STOML2, STT3A, STT3B, SURF4, SYNCRIP, SYNGR2, SYPL1, TAGLN2, TARDBP, TBCB, TBR1, TCP1, TECR, TEF, TFRC, TIMM23, TIMM23B, TIMM50, TKT, TM9SF3, TMED10, TMED3, TMED5, TMED9,
TMEM109, TMEM165, TMEM205, TMEM43, TMPO, TMTC3, TMUB1, TMX1, TNPO3, TOMM22, TOMM40, TOP1, TOR1AIP1, TOR1AIP2, TPI1, TPM1, TPM3, TPR, TRAM1, TRAP1, TRIM23, TRIM26, TRIM28, TUBA1A, TUBA1B,
TUBA1C, TUBB, TUBB1, TUBB2A, TUBB3, TUBB4A, TUBB4B, TUBB6, TUBG1, TUFM, TUSC3, TXN, TXNL1, UBA1, UBA52, UBAP2L, UBE2K, UBE2L3, UBE2L5, UBE2N, UBE2NL, UBL3, UBR5, UBTF, UNC45A,
UQCRB, UQCRC1, UQCRC2, UQCRFS1, UQCRFS1P1, USP14, USP5, VAPA, VAPB, VARS1, VCP, VDAC1, VDAC2, VDAC3, VTN, XPNPEP3, XPO5, XPO7, XPOT, XRCC5, XRCC6, XXYLT1, YBX1, YBX3, YME1L1,
YWHAB, YWHAE, YWHAH, YWHAQ, YWHAZ, ZC3HAV1
